# rationally

Organism: Homo sapiens
Source: Harmonizome dataset GeneRIF Biological Term Annotations
Set type: biological term
Association: gene-biological term associations from literature-supported statements describing functions of genes
Measurement: association by literature curation

Genes (7):
- TNC (tenascin C)
- SOD1 (superoxide dismutase 1)
- ITGB3 (integrin subunit beta 3)
- BCHE (butyrylcholinesterase)
- DRD2 (dopamine receptor D2)
- NFE2 (nuclear factor, erythroid 2)
- GRB2 (growth factor receptor bound protein 2)
